Organism: Homo sapiens
Source: Harmonizome dataset GO Biological Process Annotations 2023
Set type: biological process
Association: gene-biological process associations from curated gene annotations
Measurement: association by literature curation

Genes (10):
ADH4, CBR1, CRYZL1, NQO1, NQO2, GGCX, VKORC1, UBIAD1, VKORC1L1, AIFM2

Set: quinone metabolic process
The chemical reactions and pathways involving quinone. (Gene Ontology, GO_1901661)
Link: http://amigo.geneontology.org/amigo/term/GO_1901661
